# ZNF696 (zinc finger protein 696)

Organism: Homo sapiens
Source: ChEA3 tissue library, colon
Content: genes co-expressed with the factor in samples of this tissue

Co-expressed genes (300):
RPUSD1, YDJC, PES1, RRS1, PPAN, RFC5, LIG1, PROSER2, CHTF18, DUS3L, NOLC1, ZNF574, EXOSC5, TBL3, CCDC86, PRR7, WDR18, RPTOR, KIF22, LONP1, SAAL1, MAPKAPK3, POLR2E, PDCD11, TRAIP,
SGTA, TK1, OTUD6B, DDX41, LRRC14, POLR1G, TMEM161A, WRAP53, NHP2, TBP, PYCR1, XRCC6, RIN1, WRNIP1, MELK, UBQLN4, PRPF19, POLE2, DDX56, SPATA2L, PEMT, ZNF668, HARS1, BCCIP, ZNF707,
POLD2, TARBP2, DDX12P, EIF4EBP1, MSTO1, TWNK, PAM16, SMPD4, FANCA, DOHH, PSMD2, RAD51C, SART3, ADISSP, SNRNP40, JMJD8, TMEM70, STOML2, INCENP, DDX49, DDX47, BYSL, IMP4, IFRD2, GRWD1,
ZNF282, PRPF40B, CHERP, CTU2, RNF25, CHCHD6, SNU13, PRPF31, MCIDAS, REXO4, MCAT, NEIL2, SF3A2, GPS1, SNAPC2, MEN1, POLR1C, E4F1, CACTIN, NUP93, GCSH, TRAPPC2L, POLR2D, NIP7, BCL2L12,
DCXR, ZNRD2, PSRC1, HPS6, CTC-281F24.5, CDT1, MRPL11, MRPL55, CTU1, GPN3, CCDC137, PAFAH1B3, RRM2, MAGEA2, TOP3A, WDR4, ZNF408, FANCG, RRP9, HNRNPC, PRMT5, TIMM8A, HSBP1, PSTK, GRPEL1,
PSMC3IP, SBDSP1, PSMD4, EWSR1, CDCA3, TEDC2, RPF1, EXOSC4, RCC1, TRMT1, PUF60, PTRH2, DUSP12, ARL6IP6, PLRG1, CMTM8, UTP23, TRIM32, CPSF3, HDDC2, TSSK5P, KRTAP2-5P, LAS1L, ELK1, VCF1,
NCDN, DNAAF3, PRICKLE3, YARS2, VARS1, TMEM201, CPSF4, E2F6, ZNF142, UBE2I, RPP38, SCAF1, SPRTN, TMEM185B, DNAJC14, BLOC1S2, DYNC2I2, PCID2, PPIH, PFDN2, COMMD5, LAPTM4B, MLST8, GTF3C5, USP39,
GCN1, TSR1, THOP1, ZNF786, TELO2, MRPL4, NME1, TSSC4, PELP1, METAP1, RBP7, C10orf95, PKMYT1, SUMO2, C1orf174, URB2, ZFPM1, MRPL40, DSCC1, NPW, SUPT3H, TRMT2A, CDPF1, RUVBL1, AARSD1,
MRPL43, TTLL4, NTHL1, ENOPH1, UBE2C, POLR2F, TLE6, TMEM177, FOSL1, MAGOH, LMAN2L, ADRM1, MYBBP1A, LSM4, CHAC2, POLR3G, ZBTB45, PCGF1, NOL11, DHX16, RRP1, SMNDC1, MTHFD1, PDP1, HASPIN,
SLC10A4, KLC2, TOMM5, CST6, SUGP1, TAF2, RBM42, ARTN, OGFOD1, TNNT1, B3GAT3, C1orf50, DDX20, C6orf52, ERCC1, METTL13, SLC25A22, SLC75A1, ACTR5, ALYREF, MRPS2, NKX6-1, RAD23A, RAC3, CLP1,
PWP2, CHD5, UQCC4, NDC1, ELFN2, DPH7, CCT3, NUBP2, MAGEB2, COPS7B, BORCS8-MEF2B, MRPL10, MRPL12, ASF1B, CDC20, NOM1, REEP4, NUP62, SDHAF1, CCAR2, RECQL4, RPP40, SLC35F3, CMTM7, TIMM22,
HCFC1R1, TMEM186, ZNF579, COPS7A, MRPL24, E2F8, H2AX, PAQR3, PSMC4, KXD1, KLHL17, EXOSC7, PIAS4, NPM3, EEF1E1, NCAPH, POMK, ATRIP, NIF3L1, FEN1, NOB1, AKT1S1, DOLK, SURF6, UBALD1
